# GNF-PF-4300

Organism: Homo sapiens
Source: DGIdb

Targets (10):
- APAF1 (apoptotic peptidase activating factor 1): DTC
- ATXN2 (ataxin 2): DTC
- BAZ2B (bromodomain adjacent to zinc finger domain 2B): DTC
- EHMT2 (euchromatic histone lysine methyltransferase 2): DTC
- GMNN (geminin DNA replication inhibitor): DTC
- HTT (huntingtin): DTC
- IDH1 (isocitrate dehydrogenase (NADP(+)) 1): DTC
- KDM4A (lysine demethylase 4A): DTC
- MAPT (microtubule associated protein tau): DTC
- NFE2L2 (NFE2 like bZIP transcription factor 2): DTC
